Organism: Arabidopsis thaliana
Source: Gene Ontology annotations
Aspect: molecular function
Evidence codes: EXP inferred from experiment; IDA direct assay; IEA electronic annotation

Genes annotated directly (4):
- AT1G50110 (D-aminoacid aminotransferase-like PLP-dependent enzymes superfamily protein): enables, IDA PMID:25851613
- AT1G80360 (Pyridoxal phosphate (PLP)-dependent transferases superfamily protein): enables, IDA PMID:23377040; EXP PMID:26163189; IEA
- BCAT3 (branched-chain aminotransferase 3): enables, EXP PMID:18162591; IEA
- BCAT4 (branched-chain aminotransferase4): enables, IDA PMID:17056707; EXP PMID:18318836; IEA

Further genes annotated to more specific terms (1):
- TAA1 (uncharacterized protein)

GO term: L-methionine:oxo-acid transaminase activity
Catalysis of the reaction: a 2-oxocarboxylate + L-methionine = 4-methylsulfanyl-2-oxobutanoate + an L-alpha-amino acid.
Identifier: GO:0010326
Synonyms: methionine-oxo-acid transaminase activity
Parent terms: is a amino acid transaminase activity
Child terms with annotated genes: L-methionine:2-oxoglutarate transaminase activity (1)
